microRNA set: FAM134B
Species: Homo sapiens
Database: miEAA, NPInter mature

microRNAs (70):
hsa-miR-101-3p, hsa-miR-103a-2-5p, hsa-miR-10b-3p, hsa-miR-1182, hsa-miR-1205, hsa-miR-1206, hsa-miR-1236-3p, hsa-miR-1284, hsa-miR-137-3p, hsa-miR-138-2-3p, hsa-miR-141-3p, hsa-miR-142-3p, hsa-miR-144-3p, hsa-miR-145-3p, hsa-miR-1827, hsa-miR-190a-5p, hsa-miR-190b-5p, hsa-miR-198, hsa-miR-200a-3p, hsa-miR-202-3p, hsa-miR-2115-3p, hsa-miR-214-3p, hsa-miR-216a-3p, hsa-miR-224-3p, hsa-miR-2276-3p,
hsa-miR-29a-3p, hsa-miR-3065-3p, hsa-miR-30a-3p, hsa-miR-30b-3p, hsa-miR-30d-3p, hsa-miR-30e-3p, hsa-miR-3145-3p, hsa-miR-3161, hsa-miR-3163, hsa-miR-3198, hsa-miR-331-3p, hsa-miR-335-3p, hsa-miR-340-3p, hsa-miR-361-3p, hsa-miR-3681-3p, hsa-miR-379-3p, hsa-miR-380-3p, hsa-miR-383-5p, hsa-miR-411-3p, hsa-miR-425-3p, hsa-miR-4266, hsa-miR-4279, hsa-miR-4282, hsa-miR-4303, hsa-miR-4326,
hsa-miR-433-3p, hsa-miR-454-3p, hsa-miR-466, hsa-miR-499a-3p, hsa-miR-509-3-5p, hsa-miR-509-3p, hsa-miR-513b-5p, hsa-miR-520a-3p, hsa-miR-522-3p, hsa-miR-525-3p, hsa-miR-548g-3p, hsa-miR-568, hsa-miR-570-3p, hsa-miR-580-3p, hsa-miR-587, hsa-miR-590-3p, hsa-miR-651-5p, hsa-miR-656-3p, hsa-miR-658, hsa-miR-9-3p
